GO term: site-specific DNA-methyltransferase (adenine-specific) activity
Species: Danio rerio
Database: Gene Ontology annotations
Description: Catalysis of the reaction: S-adenosyl-L-methionine + DNA adenine = S-adenosyl-L-homocysteine + DNA 6-methylaminopurine.
Identifier: GO:0009007
Parent terms: is a S-adenosylmethionine-dependent methyltransferase activity; is a DNA-methyltransferase activity
Aspect: molecular function
Evidence codes: IBA biological aspect of ancestor

Genes annotated directly (1):
- mettl4 (methyltransferase 4, N6-adenosine): enables, IBA
